# Hdac2

Organism: Mus musculus
Source: miEAA, TransmiR Transcription factors precursor

microRNAs (540):
mmu-let-7a-2 mmu-let-7e mmu-let-7f-2 mmu-let-7g mmu-let-7i mmu-let-7k mmu-mir-100 mmu-mir-101a mmu-mir-101b mmu-mir-101c mmu-mir-103-1 mmu-mir-103-2 mmu-mir-106b mmu-mir-107 mmu-mir-10b mmu-mir-1190 mmu-mir-1192 mmu-mir-1198 mmu-mir-1199 mmu-mir-12178 mmu-mir-12180 mmu-mir-12181 mmu-mir-12182 mmu-mir-12184 mmu-mir-12185
mmu-mir-12187 mmu-mir-12188 mmu-mir-12191 mmu-mir-12192 mmu-mir-12193 mmu-mir-12194 mmu-mir-12196 mmu-mir-12197 mmu-mir-12198 mmu-mir-12201 mmu-mir-1249 mmu-mir-125a mmu-mir-125b-1 mmu-mir-125b-2 mmu-mir-1271 mmu-mir-128-1 mmu-mir-129-2 mmu-mir-1291 mmu-mir-1306 mmu-mir-130b mmu-mir-132 mmu-mir-133a-2 mmu-mir-137 mmu-mir-139 mmu-mir-141
mmu-mir-142a mmu-mir-143 mmu-mir-145a mmu-mir-146b mmu-mir-147 mmu-mir-148b mmu-mir-150 mmu-mir-151 mmu-mir-152 mmu-mir-155 mmu-mir-15a mmu-mir-15b mmu-mir-16-1 mmu-mir-16-2 mmu-mir-1668 mmu-mir-17 mmu-mir-182 mmu-mir-183 mmu-mir-1839 mmu-mir-185 mmu-mir-186 mmu-mir-188 mmu-mir-1892 mmu-mir-1893 mmu-mir-1898
mmu-mir-18a mmu-mir-1903 mmu-mir-1904 mmu-mir-191 mmu-mir-1927 mmu-mir-1929 mmu-mir-1930 mmu-mir-1931 mmu-mir-1932 mmu-mir-1933 mmu-mir-1934 mmu-mir-1936 mmu-mir-1938 mmu-mir-1943 mmu-mir-1945 mmu-mir-1946b mmu-mir-1947 mmu-mir-1948 mmu-mir-1949 mmu-mir-1950 mmu-mir-1951 mmu-mir-1956 mmu-mir-1958 mmu-mir-195a mmu-mir-1960
mmu-mir-1964 mmu-mir-1967 mmu-mir-196a-1 mmu-mir-1970b mmu-mir-1970c mmu-mir-1981 mmu-mir-199a-1 mmu-mir-199a-2 mmu-mir-199b mmu-mir-19a mmu-mir-19b-1 mmu-mir-1a-1 mmu-mir-1b mmu-mir-200c mmu-mir-207 mmu-mir-20a mmu-mir-210 mmu-mir-212 mmu-mir-214 mmu-mir-218-2 mmu-mir-219a-1 mmu-mir-219c mmu-mir-22 mmu-mir-223 mmu-mir-23a
mmu-mir-23b mmu-mir-24-1 mmu-mir-24-2 mmu-mir-25 mmu-mir-26a-2 mmu-mir-26b mmu-mir-27a mmu-mir-27b mmu-mir-2861 mmu-mir-28a mmu-mir-29b-2 mmu-mir-29c mmu-mir-301a mmu-mir-301b mmu-mir-3057 mmu-mir-3061 mmu-mir-3062 mmu-mir-3064 mmu-mir-3066 mmu-mir-3068 mmu-mir-3069 mmu-mir-3071 mmu-mir-3075 mmu-mir-3077 mmu-mir-3079
mmu-mir-3081 mmu-mir-3082 mmu-mir-3083 mmu-mir-3083b mmu-mir-3084-1 mmu-mir-3084-2 mmu-mir-3086 mmu-mir-3088 mmu-mir-3089 mmu-mir-3091 mmu-mir-3092 mmu-mir-3093 mmu-mir-3094 mmu-mir-3097 mmu-mir-3098 mmu-mir-30c-1 mmu-mir-30e mmu-mir-3100 mmu-mir-3101 mmu-mir-3102 mmu-mir-3103 mmu-mir-3109 mmu-mir-3112 mmu-mir-3113 mmu-mir-3154
mmu-mir-32 mmu-mir-320 mmu-mir-33 mmu-mir-330 mmu-mir-331 mmu-mir-339 mmu-mir-340 mmu-mir-342 mmu-mir-343 mmu-mir-345 mmu-mir-3473a mmu-mir-3473c mmu-mir-3473d mmu-mir-3473e mmu-mir-3473f mmu-mir-3473g mmu-mir-3474 mmu-mir-34b mmu-mir-34c mmu-mir-350 mmu-mir-3535 mmu-mir-3569 mmu-mir-3572 mmu-mir-3618 mmu-mir-362
mmu-mir-3620 mmu-mir-3960 mmu-mir-3971 mmu-mir-423 mmu-mir-425 mmu-mir-455 mmu-mir-484 mmu-mir-491 mmu-mir-497a mmu-mir-497b mmu-mir-500 mmu-mir-501 mmu-mir-5046 mmu-mir-5098 mmu-mir-5100 mmu-mir-5101 mmu-mir-5103 mmu-mir-5104 mmu-mir-5104b mmu-mir-5107 mmu-mir-5113 mmu-mir-5114 mmu-mir-5116 mmu-mir-5120 mmu-mir-5121
mmu-mir-5122 mmu-mir-5123 mmu-mir-5124a mmu-mir-5125 mmu-mir-5129 mmu-mir-5130 mmu-mir-5131 mmu-mir-5133 mmu-mir-5134 mmu-mir-5135 mmu-mir-5136 mmu-mir-532 mmu-mir-546 mmu-mir-5615-1 mmu-mir-5618 mmu-mir-5619 mmu-mir-5620 mmu-mir-5621 mmu-mir-5622 mmu-mir-5623 mmu-mir-5624 mmu-mir-5625 mmu-mir-5627 mmu-mir-574 mmu-mir-592
mmu-mir-598 mmu-mir-6236 mmu-mir-6345 mmu-mir-6359 mmu-mir-6371 mmu-mir-6374 mmu-mir-6376 mmu-mir-6387 mmu-mir-6391 mmu-mir-6399 mmu-mir-6400 mmu-mir-6403 mmu-mir-6406 mmu-mir-6407 mmu-mir-6418 mmu-mir-6516 mmu-mir-6538 mmu-mir-6539 mmu-mir-6541 mmu-mir-6546 mmu-mir-664 mmu-mir-671 mmu-mir-6769b mmu-mir-678 mmu-mir-681
mmu-mir-686 mmu-mir-687 mmu-mir-688 mmu-mir-6896 mmu-mir-6897 mmu-mir-6898 mmu-mir-6900 mmu-mir-6901 mmu-mir-6902 mmu-mir-6904 mmu-mir-6905 mmu-mir-6907 mmu-mir-6908 mmu-mir-6910 mmu-mir-6911 mmu-mir-6912 mmu-mir-6913 mmu-mir-6914 mmu-mir-6916 mmu-mir-692-1 mmu-mir-6921 mmu-mir-6922 mmu-mir-6924 mmu-mir-6926 mmu-mir-6927
mmu-mir-6928 mmu-mir-6929 mmu-mir-693 mmu-mir-6930 mmu-mir-6931 mmu-mir-6932 mmu-mir-6933 mmu-mir-6934 mmu-mir-6935 mmu-mir-6936 mmu-mir-694 mmu-mir-6942 mmu-mir-6943 mmu-mir-6944 mmu-mir-6945 mmu-mir-6946 mmu-mir-6947 mmu-mir-6948 mmu-mir-695 mmu-mir-6950 mmu-mir-6951 mmu-mir-6952 mmu-mir-6953 mmu-mir-6954 mmu-mir-6955
mmu-mir-6956 mmu-mir-6957 mmu-mir-6958 mmu-mir-6959 mmu-mir-6960 mmu-mir-6961 mmu-mir-6962 mmu-mir-6963 mmu-mir-6964 mmu-mir-6965 mmu-mir-6966 mmu-mir-6967-1 mmu-mir-6967-2 mmu-mir-6968 mmu-mir-697 mmu-mir-6970 mmu-mir-6971 mmu-mir-6972 mmu-mir-6973a mmu-mir-6975 mmu-mir-6976 mmu-mir-6977 mmu-mir-6978 mmu-mir-6979 mmu-mir-698
mmu-mir-6982 mmu-mir-6984 mmu-mir-6986 mmu-mir-6987 mmu-mir-6988 mmu-mir-6989 mmu-mir-6990 mmu-mir-6991 mmu-mir-6992 mmu-mir-6993 mmu-mir-6994 mmu-mir-6996 mmu-mir-6997 mmu-mir-6998 mmu-mir-6999 mmu-mir-7000 mmu-mir-7001 mmu-mir-7002 mmu-mir-7003 mmu-mir-7005 mmu-mir-7008 mmu-mir-7009 mmu-mir-701 mmu-mir-7012 mmu-mir-7013
mmu-mir-7014 mmu-mir-7015 mmu-mir-7016 mmu-mir-7017 mmu-mir-7018 mmu-mir-7019 mmu-mir-702 mmu-mir-7020 mmu-mir-7021 mmu-mir-7022 mmu-mir-7023 mmu-mir-7024 mmu-mir-7026 mmu-mir-7027 mmu-mir-7028 mmu-mir-7030 mmu-mir-7031 mmu-mir-7032 mmu-mir-7033 mmu-mir-7034 mmu-mir-7035 mmu-mir-7036a mmu-mir-7036b mmu-mir-7037 mmu-mir-7038
mmu-mir-7039 mmu-mir-704 mmu-mir-7040 mmu-mir-7042 mmu-mir-7043 mmu-mir-7045 mmu-mir-7046 mmu-mir-7047 mmu-mir-7048 mmu-mir-7049 mmu-mir-705 mmu-mir-7050 mmu-mir-7051 mmu-mir-7052 mmu-mir-7053 mmu-mir-7054 mmu-mir-7055 mmu-mir-7057 mmu-mir-7058 mmu-mir-7059 mmu-mir-706 mmu-mir-7060 mmu-mir-7061 mmu-mir-7064 mmu-mir-7065
mmu-mir-7067 mmu-mir-7068 mmu-mir-7069 mmu-mir-707 mmu-mir-7070 mmu-mir-7071 mmu-mir-7073 mmu-mir-7074 mmu-mir-7075 mmu-mir-7077 mmu-mir-7078 mmu-mir-7079 mmu-mir-7080 mmu-mir-7081 mmu-mir-7082 mmu-mir-7084 mmu-mir-7085 mmu-mir-7087 mmu-mir-7088 mmu-mir-7089 mmu-mir-709 mmu-mir-7090 mmu-mir-7091 mmu-mir-7092 mmu-mir-7115
mmu-mir-7116 mmu-mir-7118 mmu-mir-7119 mmu-mir-713 mmu-mir-719 mmu-mir-7212 mmu-mir-7219 mmu-mir-7220 mmu-mir-7227 mmu-mir-7231 mmu-mir-7233 mmu-mir-7235 mmu-mir-7237 mmu-mir-7240 mmu-mir-7243 mmu-mir-744 mmu-mir-7578 mmu-mir-760 mmu-mir-761 mmu-mir-762 mmu-mir-763 mmu-mir-7646 mmu-mir-7647 mmu-mir-7648 mmu-mir-7649
mmu-mir-7650 mmu-mir-7651 mmu-mir-7652 mmu-mir-7653 mmu-mir-7654 mmu-mir-7655 mmu-mir-7658 mmu-mir-7660 mmu-mir-7661 mmu-mir-7662 mmu-mir-7663 mmu-mir-7664 mmu-mir-7665 mmu-mir-7666 mmu-mir-7667 mmu-mir-7669 mmu-mir-7670 mmu-mir-7671 mmu-mir-7672 mmu-mir-7674 mmu-mir-7675 mmu-mir-7676-2 mmu-mir-7677 mmu-mir-7681 mmu-mir-7682
mmu-mir-7687 mmu-mir-7688 mmu-mir-7a-1 mmu-mir-7b mmu-mir-8090 mmu-mir-8092 mmu-mir-8093 mmu-mir-8094 mmu-mir-8095 mmu-mir-8097 mmu-mir-8098 mmu-mir-8099-1 mmu-mir-8100 mmu-mir-8101 mmu-mir-8102 mmu-mir-8105 mmu-mir-8106 mmu-mir-8107 mmu-mir-8108 mmu-mir-8111 mmu-mir-8112 mmu-mir-8113 mmu-mir-8114 mmu-mir-8115 mmu-mir-8116
mmu-mir-8118 mmu-mir-8119 mmu-mir-8120 mmu-mir-872 mmu-mir-877 mmu-mir-9-1 mmu-mir-9-2 mmu-mir-92a-1 mmu-mir-92b mmu-mir-93 mmu-mir-96 mmu-mir-9769 mmu-mir-98 mmu-mir-99b mmu-mir-9b-2
